Childhood Langerhans Cell Histiocytosis
Homo sapiens, Harmonizome dataset DisGeNET Gene-Disease Associations

Link: https://www.disgenet.org/browser/0/1/0/C3899655
Set type: disease
Association: gene-disease associations curated from genetic association studies
Measurement: genetic association by data aggregation from genome-wide association and other genetic association studies

Genes (40):
- HLA-DRB1 (major histocompatibility complex, class II, DR beta 1)
- CD1A (CD1a molecule)
- BRAF (B-Raf proto-oncogene, serine/threonine kinase)
- IL1A (interleukin 1 alpha)
- NTRK3 (neurotrophic receptor tyrosine kinase 3)
- IL1B (interleukin 1 beta)
- S100B (S100 calcium binding protein B)
- GNA11 (G protein subunit alpha 11)
- EPHB2 (EPH receptor B2)
- TNF (tumor necrosis factor)
- LIF (LIF interleukin 6 family cytokine)
- PLEKHA6 (pleckstrin homology domain containing A6)
- NOTCH1 (notch receptor 1)
- KIT (KIT proto-oncogene, receptor tyrosine kinase)
- KIR2DL4 (killer cell immunoglobulin like receptor, two Ig domains and long cytoplasmic tail 4)
- MAP3K1 (mitogen-activated protein kinase kinase kinase 1)
- CSF2 (colony stimulating factor 2)
- POSTN (periostin)
- MAPK1 (mitogen-activated protein kinase 1)
- GNAQ (G protein subunit alpha q)
- MAP2K1 (mitogen-activated protein kinase kinase 1)
- ARAF (A-Raf proto-oncogene, serine/threonine kinase)
- HLA-A (major histocompatibility complex, class I, A)
- U2AF1 (U2 small nuclear RNA auxiliary factor 1)
- JAK2 (Janus kinase 2)
- BCL2 (BCL2 apoptosis regulator)
- SMUG1 (single-strand-selective monofunctional uracil-DNA glycosylase 1)
- CCND1 (cyclin D1)
- PDGFRA (platelet derived growth factor receptor alpha)
- SPP1 (secreted phosphoprotein 1)
- IL17A (interleukin 17A)
- CCL22 (C-C motif chemokine ligand 22)
- MME (membrane metalloendopeptidase)
- FOXP3 (forkhead box P3)
- TNFRSF11B (TNF receptor superfamily member 11b)
- S100A1 (S100 calcium binding protein A1)
- IFNGR1 (interferon gamma receptor 1)
- IFNG (interferon gamma)
- AR (androgen receptor)
- CD83 (CD83 molecule)
